Organism: Pseudomonas aeruginosa PAO1
Source: Gene Ontology annotations
Aspect: biological process
Evidence codes: IBA biological aspect of ancestor; IEA electronic annotation

Genes annotated directly (1):
- rnc (ribonuclease III): involved in, IEA; IBA

Genes annotated directly: involved in, IEA (20):
- cafA (cytoplasmic axial filament protein)
- cca (multifunctional tRNA nucleotidyl transferase/2'3'-cyclic phosphodiesterase/2'nucleotidase/phosphatase)
- PA1110 (hypothetical protein)
- PA2043 (hypothetical protein)
- PA3626 (tRNA pseudouridine synthase D)
- PA3817 (methyltransferase)
- PA4583 (hypothetical protein)
- PA4936 (23S rRNA (guanosine(2251)-2'-O)-methyltransferase RlmB)
- PA5127 (rRNA methylase)
- PA5471 (hypothetical protein)
- pcnB (poly(A) polymerase)
- pnp (polynucleotide phosphorylase)
- rlmD
- rluA (pseudouridine synthase)
- rne (ribonuclease E)
- rnt (ribonuclease T)
- rtcA (RNA 3'-terminal-phosphate cyclase)
- trmA (tRNA (uracil-5-)-methyltransferase)
- truA (tRNA pseudouridine synthase A)
- truB (tRNA pseudouridine synthase B)

Further genes annotated to more specific terms (84):
PA2607, PA3982, PA5071, PA1575, PA0344, PA3685, PA5019, PA0354, tgt, PA3456, PA0975, PA0774, PA4627, PA2605, trmB, rsmG, rluC, PA3840, PA0419, fmt, PA0916, ftsJ, PA1424, rbfA, PA0404,
PA3297, PA4753, ksgA, PA1564, PA2795, PA0022, PA1643, PA5567, rimM, PA0733, rph, PA2806, trmU, PA4950, PA2666, PA3980, gcp, PA0054, rluD, PA3048, PA1563, PA4790, PA0775, PA1839, PA4617,
rnpA, PA4420, PA4004, PA3606, rnd, miaA, PA5440, PA2608, PA0370, PA0017, PA3638, gidA, thiI, PA1164, queA, PA4422, PA0858, PA4724, PA3968, PA3129, PA2606, selA, PA3680, PA0559, PA4852,
PA0976, PA3767, PA3179, PA4948, trmD, PA3806, PA1192, selD, PA1790

GO term: RNA processing
Any process involved in the conversion of one or more primary RNA transcripts into one or more mature RNA molecules.
Identifier: GO:0006396
Parent terms: is a primary metabolic process; part of gene expression; part of RNA biosynthetic process
Child terms with annotated genes: RNA 5'-end processing (3); rRNA processing (41); mRNA processing (1); tRNA processing (62); RNA splicing (2); RNA 3'-end processing (6)
